high myopia-sensorineural deafness syndrome
Xenopus tropicalis, Alliance of Genome Resources disease annotations

A syndrome characterized by severe myopia and moderate to profound, bilateral, progressive sensorineural hearing loss that has material basis in homozygous or compound heterozygous mutation in the SLITRK6 gene on chromosome 13q31.1.

Identifier: DOID:0111628
Synonyms: deafness and myopia; deafness and myopia syndrome; DFNMYP
Parent terms: is a autosomal recessive disease; is a sensorineural hearing loss; is a syndrome; is a High Myopia; is a Deafness
Evidence codes: IEA electronic annotation

Associated genes (1):
- slitrk6 (SLIT and NTRK like family member 6): implicated via orthology, IEA based on SLITRK6 (Hsa), Slitrk6 (Mmu)
